Organism: Homo sapiens
Source: DIANA-TarBase v9

Targets supported by HITS-CLIP (29):
ARPP19, ATXN2L, BTBD10, CANX, CEP350, CLINT1, DHX40, EHD3, ENO2, ENSG00000290315, FAM107B, FRYL, GLCCI1, HAX1, HECTD4, HTRA1, MSH2, NUB1, OAZ2, PCF11, PDE4DIP, POLR3A, PRR12, QRICH1, QSER1,
SPINT1, TRIO, TUG1, TULP4

Targets supported by HITS-CLIP, RNA-Seq (2):
- DUSP6 (dual specificity phosphatase 6)
- NDUFS1 (NADH:ubiquinone oxidoreductase core subunit S1)

Targets supported by RNA-Seq (1307):
A1CF A4GALT ABAT ABCA2 ABCA7 ABCC1 ABCC6 ABL2 ACADSB ACE ACOT7 ACSF2 ACSL1 ACTL8 ACY3 ADAM11 ADAM19 ADAM23 ADAM8 ADAMTS15 ADAMTSL4 ADAP1 ADCY9 ADGRD1 ADH6
ADORA1 ADRA1D ADRB2 ADSS1 AFAP1 AGMAT AGPAT2 AGPAT4 AGR2 AGT AGTR1 AHCYL2 AHSA2P AIF1L AK3 AK4 ALDH1A2 ALDH2 ALDH3A1 ALDH5A1 ALDOC AMMECR1L AMN1 AMOTL2 ANGPT1
ANKFY1 ANKMY2 ANKRD1 ANKRD13A ANKRD27 ANKRD39 ANKRD46 ANKS4B ANO2 ANO8 ANO9 ANP32B ANPEP ANTXR1 ANTXR2 ANXA9 AOC2 AOC3 AP1B1 AP3B2 AP4B1 APEX2 APOE APOL6 AQP7
AREG ARFGAP2 ARHGAP27 ARHGAP33 ARHGEF16 ARHGEF19 ARHGEF25 ARHGEF4 ARL13B ARL15 ARL4A ARNT2-DT ART4 ARX AS3MT ASB13 ASB3 ASB9 ASGR1 ASIC1 ASIC4 ASS1 ATAD2 ATAT1 ATF1
ATG16L1 ATOH8 ATOSB ATP11A ATP11C ATP1A3 ATP2A3 ATP2B4 ATP6AP1L ATP8A2 ATP8B3 AXIN2 AXL B3GAT3 B4GALNT4 B4GALT5 BAG4 BARX1 BASP1 BATF2 BCAS1 BCL2L11 BCL2L15 BCO2 BCR
BDH2 BEGAIN BEND6 BEST3 BFSP1 BHLHA15 BICDL1 BIRC5 BMP4 BMP7 BORA BPIFB1 BRI3BP BSG BTF3L4 BTNL9 BTRC C11orf86 C12orf43 C19orf53 C1QL1 C1QL4 C1R C2 C21orf58
C2orf72 C3 C4BPB C5AR2 C5orf34 C9orf152 CACHD1 CACNA1D CACNA1G CACNA1H CACNA2D2 CACNB3 CACNG6 CACNG8 CADM4 CALB1 CALD1 CALHM2 CAPN3 CAPNS1 CASP9 CAV2 CBX6 CBX8 CCDC106
CCDC136 CCDC138 CCDC17 CCDC33 CCDC68 CCL20 CCN1 CCND3 CCNE1 CCNO CD14 CD38 CD4 CD74 CD82 CD83 CDC42EP2 CDC6 CDCA5 CDH15 CDH16 CDHR3 CDK14 CDK5R2 CDK6
CDKN1B CDKN1C CDR2L CDS1 CEACAM1 CEBPA CEMIP CEND1 CENPI CENPL CERCAM CFI CHD3 CHDH CHLSN CHMP2A CHPF CHST13 CHST6 CIB2 CIDEC CITED1 CITED4 CLDN9 CLIP2
CLMB CLMP CLYBL CMAS CMIP CMPK1 CMTM4 CNKSR3 CNP CNPY3 COA4 COBL COL11A2 COL17A1 COL20A1 COL26A1 COL4A1 COL4A4 COL6A1 COLEC11 COLGALT1 CORO2A COX6B1 COXFA4 CPE
CPLANE2 CPNE7 CPOX CPQ CPT1C CRCT1 CREB3L1 CREB3L3 CRLF2 CRYAB CSAD CSF2 CSGALNACT1 CST1 CSTA CTDSP1 CTDSP2 CTH CTNNBL1 CTSA CTSO CUTC CXCL1 CXCL3 CYB5A
CYGB CYP1B1 CYP24A1 CYP26B1 CYP2S1 CYP4F2 CYP4F3 DACT2 DAPK2 DAW1 DCLRE1B DCTN5 DDX3Y DDX59 DEDD2 DEMA1 DESI2 DHCR24 DIO1 DIO2 DIPK1B DIRAS1 DKK1 DLC1 DLG3
DMTN DNA2 DNAH1 DNAI4 DNAJB5 DOCK4 DOCK6 DOK3 DOK4 DPF1 DPYSL5 DSP DTL DTX4 DUSP1 DUSP16 DUSP9 DYNLL2 E2F2 EBF4 EBI3 ECEL1 EDARADD EDEM3 EEF1A2
EEIG2 EFCAB12 EFNA4 EFNB2 EFR3B EGFL7 EGFR EID1 EID2 EID2B EIF2S3 EIF2S3B EIF3F EIF4EBP2 ELAC2 ELMO2 ELN EMID1 EML3 EMP1 ENSG00000124593 ENSG00000198211 ENSG00000264813 EPAS1 EPHX4
EPOP EPS15 EPS8L3 ERBB3 ERCC5 EREG ERF ERFE ESCO2 ETS1 ETV5 EVPL EXD2 EXO1 EXOC2 EXOC3-AS1 EXOC5 EXPH5 F10 F11R F7 FAAH FADS2 FAHD1 FAM131C
FAM167A FAM171A2 FAM20C FAM221A FAM222A FAM43B FASN FBLN5 FBN2 FBXO2 FBXO4 FCHO1 FGF2 FGFR2 FGFR4 FIBCD1 FICD FILIP1 FJX1 FKBP5 FLRT1 FLT4 FN3KRP FNDC4 FOXC2
FOXD2 FOXN2 FOXQ1 FRMD4B FSCN2 FURIN FUT8 FZD7 FZD9 GABRP GADD45A GAL GAL3ST1 GAL3ST2 GALNT16 GALNT18 GALNT4 GALNT9 GAS2L1 GATA2 GATA6 GBP3 GBX2 GCH1 GCHFR
GDA GEMIN7 GFOD1 GFPT2 GINS1 GJA1 GJB1 GJB3 GLDC GLYATL1 GNAI3 GNB1L GNB3 GNG12 GNG4 GOLGA6A GPATCH11 GPD1 GPNMB GPR162 GPR20 GPR35 GPRC5A GPX2 GRAMD4
GRIN2C GRK5 GSDMB GSK3A GSTA4 GSTM2 GSTM4 GSTO2 GUCA1B GYS1 GZF1 H2AC25 H2AJ H4C11 HADH HAGHL HAL HCAR1 HDAC10 HDGFL3 HDX HES1 HEY1 HGD HHAT
HHIPL2 HHLA1 HIBCH HINT1 HIPK1 HK1 HLA-DRA HMCES HMGB2 HMGCS1 HNF4A HNF4G HOXA7 HPCAL1 HR HRH2 HS6ST1 HSD17B3 HSD3B7 HSP90AA1 HSPA6 HSPB8 HTATSF1 HTRA3 HYAL1
ID1 ID4 IDI1 IFI27 IFITM1 IFITM10 IFITM2 IFNGR2 IGFBP3 IGFLR1 IL18R1 IL1A IL21R IL22RA1 IL32 IL4R IL6ST IMPA1 IMPDH1 INHBA INPP5J INTS14 IQGAP2 IRF9 IRGQ
IRX3 ITGA5 ITGB4 ITGB5 ITGB7 ITPK1 ITPKB ITPRIPL2 IVL JAG1 JAK3 JUP KAT2A KAZALD1 KBTBD11 KBTBD7 KCNC4 KCNJ15 KCNJ5-AS1 KCNK5 KCNK6 KCNN4 KCTD20 KDELR3 KDR
KHDRBS1 KHK KIF21B KIF5A KIRREL2 KISS1 KLC4 KLF5 KLK14 KLRG1 KPNA7 KRT13 KRT14 KRT34 KRT4 KRT5 KRT6A KRT83 KRT85 KRTAP2-3 KYAT1 KYNU L3MBTL1 LAMA3 LAMB3
LAMC1 LAMC2 LAMC3 LAT2 LBP LDHD LDOC1 LEPR LEPROT LGALS4 LGALS7B LGALS9 LGI3 LGI4 LGR6 LGSN LHPP LIMK1 LIN7B LINC02870 LINGO1 LMNB2 LPAR5 LPCAT1 LRATD1
LRATD2 LRCH1 LRFN1 LRP5 LRP8 LRRC20 LRRC32 LRRC36 LRRC4B LRRCC1 LSS LTBP2 LYPLA1 LYSMD3 MAGED1 MAN2B2 MAP2K1 MAP2K3 MAP4K1 MARCHF10 MARCHF4 MATCAP1 MB MB21D2 MBD4
MC1R MCF2L MCM10 MCM4 MCM6 MCOLN2 MCRS1 MED19 MEGF6 MET MFAP5 MFSD2A MGAT5 MICALL2 MICB MINAR1 MINK1 MIS12 MLXIPL MMADHC MMP17 MN1 MND1 MOB3B MPP1
MPV17L2 MPZL3 MREG MRPL16 MSRB1 MSX1 MSX2 MT1A MT1E MT1X MT2A MTARC1 MTF1 MTFR2 MTHFD2 MTMR12 MTRF1L MTUS1 MUC1 MUC20 MVK MXD1 MYCN MYH10 MYO1A
MYOCD MYOM2 MYORG MYPN NAAA NBEAL2 NCALD NCMAP NCOA7 NDRG2 NECAP1 NEDD9 NEIL1 NEIL3 NEK10 NFIC NFIX NHERF4 NID1 NIPAL2 NIPSNAP3A NIPSNAP3B NKX6-1 NLGN2 NOG
NOSTRIN NOTCH1 NOTCH3 NPIPB6 NPM2 NR1H3 NR2E3 NR4A1 NR4A2 NRBF2 NRBP1 NRBP2 NRXN2 NSMCE4A NSMF NT5E NT5M NTNG2 NUDT15 NUDT6 NUP153 NVL OAS3 OASL OCIAD2
ODAPH ONECUT2 OPHN1 OPRL1 ORC1 OSBPL2 OSBPL5 OXSR1 P2RX6 P2RY6 P3H2 P3H3 PADI1 PAFAH1B2 PALD1 PALM3 PANK1 PARP3 PBK PBX4 PCBD1 PCBP4 PCDH9 PCDHGC3 PCGF5
PCNA PCSK5 PCSK6 PDCL3 PDE11A PDE1C PDE2A PDE3A PDE7B PDHB PDK4 PDZD4 PEPD PER1 PEX11B PEX14 PEX39 PGBD4 PGGHG PHB2 PHETA1 PHLDA2 PHLDB2 PHLPP1 PIGA
PIGN PIM1 PIP5KL1 PIPOX PISD PITPNC1 PIWIL2 PKMYT1 PLA2G4A PLAT PLAU PLCB4 PLEKHG5 PLLP PLSCR4 PLXNA2 PLXND1 PMAIP1 PMEPA1 PNLIPRP1 PNPLA7 PODXL PODXL2 POFUT1 POLB
POLN POLR2C POU2AF3 POU2F2 PPEF1 PPFIA3 PPM1F PPM1K PPM1M PPM1N PPP1R10 PPP2R1B PRADC1 PRCC PRDM10 PRICKLE4 PRKAR1B PRKCE PRKCG PRKD1 PROCA1 PRODH2 PROS1 PROSER2 PRR15
PRR9 PRRX2 PRSS27 PRSS3 PRXL2B PSG1 PSG11 PSG2 PSG4 PSG5 PSG8 PSG9 PSMC4 PTER PTGES PTK2 PTK6 PTP4A3 PTPN6 PTPRH PTPRK PTPRN2 PTPRS PUDP PXK
RAB1B RAB26 RAB35 RAB3D RAB5B RAB5IF RAC3 RAP1GAP2 RARG RASA2 RASA3 RASAL1 RASD1 RASGEF1A RASGRP2 RASSF4 RASSF7 RBAK RBFOX3 RBM15 RBM24 RBMS2 RCOR2 RDH11 RDX
REEP2 RETREG1 REXO1 RFX5 RGS5 RHBDD1 RHCG RHOC RHOV RILP RILPL2 RIOX1 RNASEL RND1 RND2 RNF157 RNF167 RNF2 RNF208 RNF224 RNF41 RNF43 ROBO3 RPP40 RPS25
RPS4Y1 RPUSD2 RRAGC RRAS RRP1B RSPH14 RTCA RTKN RTL8A RTL8C RTN4R RTN4RL1 RUNX3 RYR3 S100A2 S1PR1 SACK1A SACK1E SAMD14 SAMD8 SAMD9 SAMTOR SARM1 SBK2 SCAMP4
SCAMP5 SCAPER SCARA5 SCARF2 SCGB1A1 SCGB3A2 SCML1 SCN1B SCP2 SDC1 SDR16C5 SEC14L4 SEC24A SEC24C SELENBP1 SELENOW SEMA3B SEMA4B SEMA4G SENP2 SEPTIN3 SEPTIN4 SEPTIN6 SERBP1 SERINC5
SERPINA1 SERPINB2 SERPINB3 SERPINB7 SERPINE1 SERPINF2 SETBP1 SFN SFRP1 SFRP5 SFTPA1 SFTPA2 SFTPC SFXN5 SGK1 SH3BP5 SH3RF2 SH3TC1 SHANK2 SHCBP1 SHFL SHPK SHPRH SHQ1 SHTN1
SIAE SIDT1 SIPA1L2 SLC16A1 SLC16A2 SLC16A3 SLC16A9 SLC1A1 SLC20A2 SLC22A15 SLC22A17 SLC22A31 SLC23A2 SLC25A1 SLC25A15 SLC25A24 SLC25A35 SLC25A39 SLC27A3 SLC2A1 SLC2A3 SLC2A6 SLC30A3 SLC30A7 SLC33A2
SLC35C1 SLC35D1 SLC38A5 SLC39A10 SLC39A14 SLC3A2 SLC40A1 SLC43A2 SLC45A4 SLC46A1 SLC47A1 SLC4A1AP SLC4A3 SLC52A1 SLC52A3 SLC6A12 SLC7A2 SLC7A5 SLC7A7 SLC8B1 SLC9A2 SLCO4A1 SLCO4C1 SLFN11 SLFNL1
SMARCA2 SMIM10 SMIM13 SMPDL3B SMURF2 SNAI1 SNCG SNHG28 SNX10 SOCS3 SOWAHC SOX13 SOX17 SOX21 SOX9 SP9 SPDEF SPON2 SPRED1 SPRED3 SPRR1A SPRR1B SPRR3 SPRY4 SPRYD4
SPTBN4 SPTLC1 SQSTM1 SRGAP3 SRM SRPK3 SRRM5 SSH3 SSR2 SSUH2 STAP2 STARD5 STC1 STIMATE-MUSTN1 STK24 STK4 STMN3 STON2 STRIP2 STS STX1B STXBP6 SUFU SUMF2 SUOX
SUSD4 SUV39H1 SYCP2 SYNDIG1 SYNGR1 SYNGR3 SYNGR4 SYT5 TACC1 TAF13 TBC1D13 TBX3 TCF7L1 TDO2 TEAD4 TERT TESC TF TFAP2A TFCP2L1 TFR2 TGDS TGFBI TGFBR1 TGFBR2
TGM2 THAP7 THBD THBS1 THOC7 THRB TIGD4 TIMD4 TIMP3 TIPARP TJP3 TLE5 TLR3 TM4SF1 TM4SF5 TMC6 TMED7-TICAM2 TMEM102 TMEM105 TMEM117 TMEM143 TMEM145 TMEM151A TMEM221 TMEM243
TMEM255B TMEM52 TMEM74B TMEM97 TMEM98 TMEM9B TMOD2 TMT1B TMTC4 TNFAIP1 TNFAIP3 TNFRSF19 TNFRSF1A TNFSF13 TNNT1 TNS4 TOB1 TONSL TOR1A TPM4 TPPP TPRG1L TRIM26 TRIM31 TRIM44
TRIM58 TSKU TSPAN18 TSPYL2 TTC32 TTC39B TTC4 TTLL3 TTYH2 TUBA1A TUBB3 TUBB4A TWIST1 UBE2L6 UBE2R2 UCHL5 UFSP1 UGT1A7 UHRF1 ULBP2 UNC50 UNG UNKL UPK1A UPK3B
UQCC4 URB1-DT USP31 VAMP1 VANGL2 VASH1 VASH2 VEGFC VEGFD VIL1 VIPR1 VOPP1 VPS37C VSTM2L VTA1 VTN VWA5A VWA7 WASF1 WBP1L WDR6 WDR89 WIPF3 WNK2 WNT10B
WNT3 XNDC1N XTBD1 YARS1 YBX2 YIPF2 ZBED1 ZBED2 ZBTB6 ZC3H12A ZCCHC24 ZDHHC11 ZDHHC14 ZDHHC2 ZFC3H1 ZFP14 ZFP3 ZFP30 ZFP36 ZFP36L2 ZFP69B ZFP82 ZIC5 ZMAT1 ZMAT4
ZNF107 ZNF117 ZNF136 ZNF155 ZNF16 ZNF165 ZNF177 ZNF181 ZNF211 ZNF221 ZNF222 ZNF223 ZNF229 ZNF234 ZNF239 ZNF248 ZNF251 ZNF26 ZNF266 ZNF273 ZNF284 ZNF30 ZNF302 ZNF304 ZNF32
ZNF329 ZNF331 ZNF354C ZNF391 ZNF404 ZNF418 ZNF420 ZNF44 ZNF461 ZNF468 ZNF470 ZNF485 ZNF493 ZNF502 ZNF519 ZNF527 ZNF528 ZNF529 ZNF530 ZNF543 ZNF549 ZNF550 ZNF551 ZNF555 ZNF559
ZNF568 ZNF569 ZNF571 ZNF589 ZNF596 ZNF599 ZNF606 ZNF674 ZNF678 ZNF688 ZNF700 ZNF714 ZNF717 ZNF738 ZNF75D ZNF772 ZNF789 ZNF790 ZNF799 ZNF816 ZNF829 ZNF83 ZNF841 ZNF850 ZNF860
ZNF880 ZNF892 ZNF91 ZNF92 ZSCAN18 ZSCAN30 ZSWIM3

microRNA: hsa-miR-1343-3p
